Disease: neovascular inflammatory vitreoretinopathy
Species: Mus musculus
Database: Alliance of Genome Resources disease annotations
Description: A retinal and vitreous disease characterized by ocular inflammation, vascular dropout, large spots of hyperpigmentation, neovascularization of the peripheral and posterior retina, vitreous hemorrhage, and retinal detachment that has material basis in heterozygous mutation in the CAPN5 gene on chromosome 11q13.5.
Identifier: DOID:9719
Synonyms: ADNIV; CAPN5-RELATED CONDITION; neovascular inflammatory vitreoretinopathies; neovascular inflammatory vitreoretinopathy, autosomal dominant; proliferative vitreoretinopathies; proliferative vitreoretinopathy
Parent terms: is a retinal disease; is a vitreous disease
Evidence codes: IEA electronic annotation

Associated genes (16):
- Ager (advanced glycosylation end product-specific receptor): marker via orthology, IEA based on AGER (Hsa)
- Apoa4 (apolipoprotein A-IV): marker via orthology, IEA based on APOA4 (Hsa)
- Bdnf (brain derived neurotrophic factor): marker via orthology, IEA based on BDNF (Hsa)
- Capn5 (calpain 5): implicated via orthology, IEA based on CAPN5 (Hsa)
- Cat (catalase): marker via orthology, IEA based on CAT (Hsa)
- Edn1 (endothelin 1): marker via orthology, IEA based on EDN1 (Hsa)
- Fgf2 (fibroblast growth factor 2): marker via orthology, IEA based on FGF2 (Hsa)
- Hgf (hepatocyte growth factor): marker via orthology, IEA based on HGF (Hsa)
- Icam1 (intercellular adhesion molecule 1): marker via orthology, IEA based on ICAM1 (Hsa)
- Igfbp6 (insulin-like growth factor binding protein 6): marker via orthology, IEA based on IGFBP6 (Hsa)
- Il6 (interleukin 6): marker via orthology, IEA based on IL6 (Hsa)
- Kng1 (kininogen 1): marker via orthology, IEA based on KNG1 (Hsa)
- Kng2 (kininogen 2): marker via orthology, IEA based on KNG1 (Hsa)
- Lrp5 (low density lipoprotein receptor-related protein 5): implicated via orthology, IEA based on LRP5 (Hsa)
- Lta (lymphotoxin A): implicated via orthology, IEA based on LTA (Hsa)
- Serpinf1 (serine (or cysteine) peptidase inhibitor, clade F, member 1): marker via orthology, IEA based on SERPINF1 (Hsa)
